# olfactory nerve maturation

Organism: Rattus norvegicus
Source: Gene Ontology annotations
Aspect: biological process
Evidence codes: ISO sequence orthology

A developmental process, independent of morphogenetic (shape) change, that is required for the olfactory nerve to attain its fully functional state. The olfactory nerve is a collection of sensory nerve rootlets that extend down from the olfactory bulb to the olfactory mucosa of the upper parts of the nasal cavity. This nerve conducts odor information to the brainstem.

Genes annotated directly (2):
- Cngb1 (cyclic nucleotide gated channel subunit beta 1): acts upstream of, ISO
- Slc24a4 (solute carrier family 24 member 4): acts upstream of, ISO

Identifier: GO:0021630
Synonyms: CN I maturation
Parent terms: is a cranial nerve maturation; part of olfactory nerve development
